Relations of Homo sapiens ATP2B4 in curated interaction databases, through Pathway Commons

ATP2B4 interacts with ACKR2 (BioGRID) [PMID 33961781]; ADRB2 (BioGRID) [PMID 23798571]; AGTR1 (IntAct/BioGRID) [PMID 26186194, 28514442, 33961781]; APBB1 (IntAct) [PMID 24284412]; APLNR (IntAct/BioGRID) [PMID 28514442, 33961781]; AQP1 (IntAct) [PMID 23219802]; ARF6 (BioGRID) [PMID 34079125]; ATG2A (IntAct) [PMID 31412244]; ATP1A1 (BioGRID) [PMID 26344197]; ATP2A1 (BioGRID) [PMID 34079125]; ATP2B2 (IntAct/BioGRID) [PMID 17689535, 28514442, 33961781]; ATP5PF (BioGRID) [PMID 26344197]; ATP9A (BioGRID) [PMID 26344197]; AVPR2 (BioGRID) [PMID 33961781]; BSG (IntAct/BioGRID) [PMID 26186194, 28514442, 33961781, 34709727]; C11orf52 (BioGRID) [PMID 34079125]; C17orf78 (BioGRID) [PMID 33961781]; C19orf38 (BioGRID) [PMID 33961781]; C3AR1 (IntAct/BioGRID) [PMID 28514442, 33961781]; C3orf18 (BioGRID) [PMID 33961781]; C3orf52 (BioGRID) [PMID 33961781]; C5AR1 (BioGRID) [PMID 33961781]; CACNG4 (BioGRID) [PMID 33961781]; CALCA (IntAct) [PMID 17689535]; CALM1 (BIND/DIP/BioGRID) [PMID 10493800, 33961781, 35271311].
ATP2B4 interacts with CALM2 (BIND/DIP/BioGRID) [PMID 10493800, 33961781, 35271311]; CALM3 (BIND/DIP/BioGRID) [PMID 10493800, 33961781, 35271311]; CAMKK2 (IntAct/BioGRID) [PMID 32707033]; CANX (BioGRID) [PMID 26344197]; CASK (BioGRID/HPRD) [PMID 12511555]; CAV1 (BioGRID) [PMID 34079125]; CCR6 (BioGRID) [PMID 33961781]; CD22 (HPRD) [PMID 15133509]; CD47 (IntAct) [PMID 23219802]; CD81 (IntAct) [PMID 32900848]; CD9 (IntAct) [PMID 26686862]; CDH1 (BioGRID) [PMID 25468996]; CDK7 (IntAct/BioGRID) [PMID 23602568]; CFTR (IntAct/BioGRID) [PMID 26618866, 36012204]; CLEC4A (BioGRID) [PMID 33961781]; CLGN (BioGRID) [PMID 26344197]; CMKLR1 (BioGRID) [PMID 33961781]; COX5B (IntAct/BioGRID) [PMID 30021884]; CSNK1G2 (BioGRID) [PMID 33961781]; CTDSPL (IntAct/BioGRID) [PMID 27880917]; CYP2B6 (IntAct/BioGRID) [PMID 28514442, 33961781]; DERL1 (BioGRID) [PMID 34079125]; DGCR2 (BioGRID) [PMID 33961781]; DLG1 (BIND/BioGRID/HPRD) [PMID 11274188, 12511555]; DLG2 (BIND/BioGRID/HPRD) [PMID 11274188].
ATP2B4 interacts with DLG3 (BIND/BioGRID/HPRD) [PMID 11274188]; DLG4 (BIND/HPRD) [PMID 9430700, 11274188]; DLK1 (IntAct/BioGRID) [PMID 26186194, 28514442, 33961781]; DNAJC5 (BioGRID) [PMID 33957083]; DPP4 (BioGRID) [PMID 34709727]; DTX2 (BioGRID) [PMID 35198878]; EDA2R (IntAct/BioGRID) [PMID 26186194, 28514442, 33961781]; EGFR (IntAct/BioGRID) [PMID 24189400]; EMC1 (BioGRID) [PMID 27342126]; ENTPD7 (BioGRID) [PMID 33961781]; EPB42 (IntAct) [PMID 23219802]; ERBIN (BioGRID) [PMID 15123239]; FAM174A (IntAct/BioGRID) [PMID 28514442, 33961781]; FFAR1 (BioGRID) [PMID 33961781]; FGFR1 (IntAct/BioGRID) [PMID 35384245]; FLOT1 (IntAct) [PMID 23219802]; FLOT2 (IntAct) [PMID 23219802]; FPR2 (IntAct/BioGRID) [PMID 28514442, 33961781]; FZD7 (BioGRID) [PMID 33961781]; GATA3 (IntAct/BioGRID) [PMID 34591612]; GIPC1 (BioGRID) [PMID 29467281]; GJA1 (BioGRID) [PMID 34079125]; GPC1 (IntAct/BioGRID) [PMID 28514442, 33961781]; GPR17 (BioGRID) [PMID 33961781]; GPR173 (BioGRID) [PMID 33961781].
ATP2B4 interacts with HCAR1 (BioGRID) [PMID 33961781]; HCRTR2 (BioGRID) [PMID 33961781]; HM13 (BioGRID) [PMID 26344197]; HRAS (IntAct/BioGRID) [PMID 30194290, 30442766, 30639242]; HSD17B6 (IntAct/BioGRID) [PMID 26186194, 28514442, 33961781]; HTR3A (IntAct/BioGRID) [PMID 28514442, 33961781]; ICAM4 (IntAct) [PMID 23219802]; IL2RA (BioGRID) [PMID 33961781]; IPPK (IntAct/BioGRID) [PMID 28514442, 33961781]; KCNA5 (IntAct/BioGRID) [PMID 28514442, 33961781]; KCNE3 (BioGRID) [PMID 33961781]; KCNJ2 (IntAct) [PMID 32541000]; KCNK3 (IntAct) [PMID 36012204]; KIR2DL4 (BioGRID) [PMID 33961781]; KRAS (IntAct/BioGRID) [PMID 30194290, 30442766, 34079125]; L1CAM (BIND) [PMID 9638342]; LAMTOR1 (BioGRID) [PMID 34079125]; LGALS3 (IntAct/BioGRID) [PMID 26186194, 28514442, 33961781]; LGALS8 (IntAct/BioGRID) [PMID 26186194, 28514442, 33961781]; LGALS9 (IntAct/BioGRID) [PMID 26186194, 28514442, 33961781]; LGALS9B (BioGRID) [PMID 33961781]; LGALS9C (IntAct/BioGRID) [PMID 26186194, 28514442, 33961781]; LHFPL2 (BioGRID) [PMID 33961781]; LILRB4 (IntAct/BioGRID) [PMID 28514442, 33961781]; LMBR1L (BioGRID) [PMID 31073040].
ATP2B4 interacts with LPAR1 (IntAct/BioGRID) [PMID 28514442]; LYN (BioGRID) [PMID 34079125]; LYPD3 (IntAct/BioGRID) [PMID 26186194, 28514442, 33961781]; MAPT (IntAct) [PMID 35063084]; MARCKS (BioGRID) [PMID 34079125]; MS4A15 (BioGRID) [PMID 33961781]; NIPAL1 (BioGRID) [PMID 33961781]; NMUR2 (IntAct/BioGRID) [PMID 28514442, 33961781]; NOS1 (HPRD) [PMID 11591728]; NPTN (BioGRID) [PMID 33961781]; NRAS (IntAct/BioGRID) [PMID 30194290, 30442766]; OCLN (BioGRID) [PMID 34079125]; OPALIN (BioGRID) [PMID 33961781]; OPRL1 (BioGRID) [PMID 33961781]; OPTN (BioGRID) [PMID 33961781]; OR2G6 (BioGRID) [PMID 33961781]; P2RY10 (BioGRID) [PMID 33961781]; P2RY2 (BioGRID) [PMID 33961781]; P2RY8 (BioGRID) [PMID 33961781]; PCDHGB1 (IntAct/BioGRID) [PMID 28514442, 33961781]; PDZD11 (BIND) [PMID 12763866]; PLAC9 (BioGRID) [PMID 33961781]; PLD3 (BioGRID) [PMID 35007762]; PLEKHA4 (BioGRID) [PMID 31091453]; PMAIP1 (BioGRID) [PMID 32913203].
ATP2B4 interacts with PPP3CA (HPRD) [PMID 15955804]; PTEN (IntAct) [PMID 34591642]; PTGER3 (IntAct/BioGRID) [PMID 26186194, 28514442, 33961781]; RAB35 (BioGRID) [PMID 34079125]; RAB9A (BioGRID) [PMID 34079125]; RAF1 (BioGRID) [PMID 36244648]; RASSF1 (BIND/BioGRID/HPRD) [PMID 15145946]; RHOB (BioGRID) [PMID 31871319, 34079125]; RNF149 (BioGRID) [PMID 33961781]; RNLS (IntAct) [PMID 25906147]; RPN2 (BioGRID) [PMID 36168628]; RXFP1 (BioGRID) [PMID 33961781]; RXYLT1 (IntAct/BioGRID) [PMID 28514442, 33961781]; S1PR4 (BioGRID) [PMID 33961781]; SEC61B (BioGRID) [PMID 34079125]; SIDT2 (BioGRID) [PMID 33961781]; SLC11A2 (BioGRID) [PMID 33961781]; SLC14A1 (IntAct) [PMID 23219802]; SLC22A4 (BioGRID) [PMID 33961781]; SLC29A1 (IntAct) [PMID 23219802]; SLC2A1 (IntAct) [PMID 23219802]; SLC39A4 (IntAct/BioGRID) [PMID 26186194, 28514442, 33961781]; SLC40A1 (IntAct) [PMID 23219802]; SLC41A3 (BioGRID) [PMID 33961781]; SLC4A1 (IntAct) [PMID 23219802].
ATP2B4 interacts with SNTA1 (BioGRID) [PMID 16735509]; SNX27 (BioGRID) [PMID 34315543]; SRC (HPRD) [PMID 9182531]; STIM1 (IntAct) [PMID 22246182]; STOM (IntAct) [PMID 23219802]; STYK1 (IntAct/BioGRID) [PMID 35384245]; SYT11 (BioGRID) [PMID 33961781]; TACR3 (BioGRID) [PMID 33961781]; TAS2R7 (IntAct/BioGRID) [PMID 26186194, 28514442, 33961781]; TMEM17 (IntAct/BioGRID) [PMID 26638075]; TMEM52B (BioGRID) [PMID 26186194]; TMPRSS11B (BioGRID) [PMID 34709727]; TMPRSS4 (BioGRID) [PMID 34709727]; TNFRSF13C (BioGRID) [PMID 33961781]; TPST2 (BioGRID) [PMID 33961781]; TRIM25 (BioGRID) [PMID 29117863]; TRIM67 (BioGRID) [PMID 36215168]; TTYH1 (BioGRID) [PMID 33961781]; TYROBP (BioGRID) [PMID 33961781]; UPK1A (BioGRID) [PMID 33961781]; USP11 (BioGRID) [PMID 36490346]; VAC14 (IntAct/BioGRID) [PMID 28514442, 33961781]; VIRMA (BioGRID) [PMID 29507755]; VSIG4 (BioGRID) [PMID 33961781]; WBP1 (IntAct/BioGRID) [PMID 26186194, 28514442, 33961781].
ATP2B4 interacts with XPO6 (BioGRID) [PMID 35271311]; YWHAE (IntAct) [PMID 16126729].